Organism: Homo sapiens
Source: ChEA3 tissue library, urinary
Content: genes co-expressed with the factor in samples of this tissue

Co-expressed genes (300):
PGBD4, RHD, ZNF652, SLC30A7, ZNF333, ZNF546, INTS6, DCLRE1C, GDPGP1, ZNF224, PCDHB1, GPATCH2, ZNF100, DR1, ZNF264, GK5, GDAP2, SFT2D2, METTL8, ZNF225, ZNF562, PPIL6, ZNF285, STK31, CNDP1,
SFI1, ZNF268, POU5F2, ZNF780A, ZFP14, SERAC1, NIFKP4, ZBTB37, CDKL1, ZNF570, ZNF37BP, MIR9-1HG, RP11-124L9.1, CNR2, GPR35, ZNF8, ZNF234, DNAJB7, MMACHC, KPNA5, MTHFD2P1, TTC39C, CCR4, KIAA1328, ZNF568,
ZNF549, PUS7L, NHLRC2, S100PBP, AC009060.1, ZNF66, HLA-DQA1, AICDA, ZNF519, GSTO2, RP11-1023L17.2, NOPCHAP1, ZNF544, RPAP2, DLEU1, SLX4IP, LRRC37A, LINS1, LCLAT1, ZNF621, ZNF587B, ZNF736, FAM110D, BROX, CSPG4P12,
FAM76A, MLANA, PIAS2, THADA, HELB, ANGEL2, ZNF283, SENP5, AC074141.3, FAM241A, ZNF585A, RP1-76C18.1, CCDC144BP, ZNF451, NSUN4, MCM9, SLC35A3, CRLF3, ZNF493, AC073333.1, ODF2L, EFR3B, ABC7-42418200C9.1, ZNF780B, ERCC4,
ZNF529, ZNF776, AFG2A, ZNF543, ZNF37A, ZNF527, FRK, ZFP30, RSKR, LRRTM4, ZNF426, ASTN2, UGGT2, FSIP2, EFCAB5, AL136097.1, CCDC90B, RNASEH2B, ZC3H8, MIPOL1, POC1B, ZNF772, ZNF26, ARL17B, SRGAP2B,
RP11-93O17.2, TBC1D32, RP11-386I23.1, RGPD5, AF111168.1, ALG11, ZNF619, CRB1, AC017081.1, AC017081.3, ZNF551, RASEF, SHISA9, ZNF121, TPM3P9, MEIOC, CRACR2A, ZNF814, RICTOR, HMGN1P14, CFLAR, INTU, RP11-43P5.1, CCDC125, ACSBG1,
FAM106A, ZNG1F, ARSG, USP33, RPL32P3, ALG14, WDPCP, MMS22L, CTC-479C5.12, GVQW1, CHRM5, SLC22A9, ZNF571, PTCD2, ZNF417, SULT1B1, POU2F1, ADAMTSL3, ZNF200, PRDM7, C12orf76, CPEB1, DDHD1, DNAJC10, RP11-454F8.2,
ZNF470, RC3H1, GPR157, RP11-350G24.2, THAP6, LCN15, AP4S1, BCDIN3D, ZNF788P, CEP43, ZNF207, PDE12, RP11-124L9.2, AVL9, ZNF587, SYDE2, ATP9B, ZNF790, AC004813.1, ZNF321P, NEDD4, DCUN1D3, B4GALNT2, ZNF578, RABGAP1L,
RP11-15G8.1, RP11-1023L17.1, FAM9C, CFAP157, SERPINA10, SPATA6L, ZNF566, AC109486.1, ZMYM6, PPIP5K2, BCAS3, PCNX2, HNRNPA1P54, LMO3, RP11-455G16.1, RPGRIP1, RUFY2, KCNMB3, HSD17B7, RP11-111M22.2, GLB1L3, ODCP, TRABD2A, HACE1, ESR2,
EFCAB3, PTGIR, C6orf163, OLA1P3, CTCFL, TMEM182, RP11-169L17.3, CYB5R4, MGA, GALR1, ZNF461, GEN1, PDE6A, TIAL1, NXNL2, SLC35E2A, GPR85, RP11-646I6.3, ZNF708, TMEM212, MBD5, SCRN3, ELK4, EP400P1, OPRK1,
CCNDBP1, C8orf34, CFAP107, ZC3H11D, KCTD18, ZFP82, RP11-823P9.3, ANKMY1, ALOX12P2, CCDC122, PPARGC1B, CTD-2206N4.4, ZNF8-ERVK3-1, ZNF611, ZNF507, CATSPERB, TIGD1, ZDHHC15, ZNF235, KYNU, RPS3AP46, REL, RP11-484L7.2, FAM228B, LLNLF-187D8.1,
CYB5R5, USP31, SMG1, PDE11A, CLLU1, ZFYVE26, SCAI, EML6, KLRD1, ZNF506, PGAP1, SLC25A48, SLFN12L, PPM1N, SCYL3, ZNF81, CDKL5, REV3L, INO80C, PABPC1P11, WHAMMP2, EFHC1, NWD1, SOD2, RP11-74M13.4

Transcription factor: ZNF284 (zinc finger protein 284)
